Gene list: NB(TU)1-10
Species: Homo sapiens
Database: Harmonizome dataset COSMIC Cell Line Gene CNV Profiles
Description: cell line derived from -666 (Catalogue of Somatic Mutations In Cancer)
Set type: cell line
Association: gene-cell line associations by copy number variation of gene across cell lines
Measurement: copy number variation by microarray

High copy number (16):
E2F6, LINC00570, MIR4429, LRATD1, GREB1, LOC100506474, MIR4262, LPIN1, NTSR2, NBAS, DDX1, MYCN, MYCNOS, ROCK2, CYRIA, SNORA40

Low copy number (4):
- MYT1 (myelin transcription factor 1)
- PCMTD2 (protein-L-isoaspartate (D-aspartate) O-methyltransferase domain containing 2)
- SEPTIN14P20 (septin 14 pseudogene 20)
- HCG4B (HLA complex group 4B)
